Cell type: Natural killer cell, Plasma
Species: Homo sapiens
Database: CellMarker 2.0
Cell Ontology: CL:0000623
Papers: Autoantibody-positive healthy individuals with lower lupus risk display a unique immune endotype. The Journal of allergy and clinical immunology 2020 (PMID 32446964)
Tissue: Plasma
Condition: normal

Marker genes (1):
- NCAM1 (neural cell adhesion molecule 1): reported as CD56; experiment (PMID 32446964)
